# Proteoglycan syndecan-mediated signaling events

Organism: Mus musculus
Source: NCI-Nature Pathway Interaction Database, Enrichment Map gene sets
Note: members projected from human orthologs

Genes (4):
- Sdc1 (syndecan 1)
- Sdc2 (syndecan 2)
- Sdc3 (syndecan 3)
- Sdc4 (syndecan 4)
